Phenotype: normal protein localization to nucleus during cellular response to heat
Species: Schizosaccharomyces pombe
Database: PomBase single-locus phenotype annotations
Description: A cell phenotype observed in the vegetative growth phase of the life cycle in which the localization of a protein to the nucleus is normal (i.e. indistinguishable from wild type) during a cellular response to heat.
Identifier: FYPO:0005907
Synonyms: normal protein localisation to nucleus during cellular response to heat; normal protein localization to nucleus during cellular response to heat during vegetative growth
Parent terms: is a normal protein localization to nucleus during vegetative growth

Genes whose perturbation gives this phenotype (1):
- opi10 (hikeshi family nuclear import carrier Opi10): opi10delta (deletion, microscopy) PMID:24768994
